Organism: Danio rerio
Source: Alliance of Genome Resources disease annotations
Evidence codes: IEA electronic annotation

Associated genes (1):
- coq7 (coenzyme Q7, hydroxylase): implicated via orthology, IEA based on COQ7 (Hsa)

Disease: autosomal recessive distal hereditary motor neuronopathy 9
An autosomal recessive distal hereditary motor neuronopathy characterized by juvenile onset of distal muscle weakness and atrophy, resulting in gait difficulties and that has material basis in homozygous or compound heterozygous mutation in the COQ7 gene on chromosome 16p12.
Identifier: DOID:0081428
Synonyms: distal hereditary motor neuropathy, autosomal recessive 9; HMNR9
Parent terms: is a autosomal recessive distal hereditary motor neuronopathy
